Organism: Rattus norvegicus
Source: Gene Ontology annotations
Aspect: biological process
Evidence codes: IEA electronic annotation; ISO sequence orthology; ISS sequence or structural similarity

Genes annotated directly (3):
- Arhgef15 (Rho guanine nucleotide exchange factor 15): involved in, IEA; ISO
- Neurod2 (neuronal differentiation 2): involved in, ISS; ISO
- Nfatc4 (nuclear factor of activated T-cells 4): acts upstream of or within, ISO

GO term: negative regulation of synapse maturation
Any process that stops, prevents or reduces the frequency, rate or extent of synapse maturation.
Identifier: GO:2000297
Synonyms: negative regulation of synaptic maturation
Parent terms: is a negative regulation of developmental process; is a regulation of synapse maturation; is a negative regulation of synapse organization
Regulates: negatively regulates synapse maturation
